Relations of Homo sapiens YEATS4 in MSigDB transcription factor motif sets, through Pathway Commons

YEATS4 has its expression controlled by NRF1.